Organism: Homo sapiens
Source: Probes & Drugs

Targets (40):
- CLK4 (CDC like kinase 4): biochemical pActivity 6.7
- FLT4 (fms related receptor tyrosine kinase 4): biochemical pActivity 5.4
- CDC7 (cell division cycle 7): biochemical pActivity 6.1
- MAP4K4 (mitogen-activated protein kinase kinase kinase kinase 4): biochemical pActivity 5.9
- PLK1 (polo like kinase 1): biochemical pActivity 5.1
- CLK2 (CDC like kinase 2): biochemical pActivity 5.8
- PRKCD (protein kinase C delta): biochemical pActivity 5.2
- VCAM1 (vascular cell adhesion molecule 1): cellular pActivity 7.9
- ICAM1 (intercellular adhesion molecule 1): cellular pActivity 8.3
- MAP4K2 (mitogen-activated protein kinase kinase kinase kinase 2): biochemical pActivity 5.7
- PLK3 (polo like kinase 3): biochemical pActivity 5.1
- CAMK2G (calcium/calmodulin dependent protein kinase II gamma): biochemical pActivity 5.2
- PKN2 (protein kinase N2): biochemical pActivity 6.0
- DYRK1A (dual specificity tyrosine phosphorylation regulated kinase 1A): biochemical pActivity 5.9
- FYN (FYN proto-oncogene, Src family tyrosine kinase): biochemical pActivity 6.2
- CDK5 (cyclin dependent kinase 5): biochemical pActivity 6.2
- SLK (STE20 like kinase): biochemical pActivity 6.3
- CSNK1G3 (casein kinase 1 gamma 3): biochemical pActivity 6.1
- SGK2 (serum/glucocorticoid regulated kinase 2): biochemical pActivity 5.7
- ROCK1 (Rho associated coiled-coil containing protein kinase 1): biochemical pActivity 5.9
- CSNK1D (casein kinase 1 delta): biochemical pActivity 5.7
- CSNK1A1 (casein kinase 1 alpha 1): biochemical pActivity 5.5
- PRKACA (protein kinase cAMP-activated catalytic subunit alpha): biochemical pActivity 5.4
- SELE (selectin E): cellular pActivity 8.31
- MAPK9 (mitogen-activated protein kinase 9): biochemical pActivity 5.4
- PIM1 (Pim-1 proto-oncogene, serine/threonine kinase): biochemical pActivity 5.4
- CDK2 (cyclin dependent kinase 2): biochemical pActivity 6.0
- CDK1 (cyclin dependent kinase 1): biochemical pActivity 5.8
- CSNK1G2 (casein kinase 1 gamma 2): biochemical pActivity 6.6
- HIPK2 (homeodomain interacting protein kinase 2): biochemical pActivity 5.5
- CDC42BPA (CDC42 binding protein kinase alpha): biochemical pActivity 5.3
- DYRK3 (dual specificity tyrosine phosphorylation regulated kinase 3): biochemical pActivity 5.3
- CSNK1G1 (casein kinase 1 gamma 1): biochemical pActivity 6.4
- RPS6KA3 (ribosomal protein S6 kinase A3): biochemical pActivity 5.6
- HIPK4 (homeodomain interacting protein kinase 4): biochemical pActivity 6.7
- ROCK2 (Rho associated coiled-coil containing protein kinase 2): biochemical pActivity 5.4
- MAPK12 (mitogen-activated protein kinase 12): biochemical pActivity 5.3
- GSK3B (glycogen synthase kinase 3 beta): biochemical pActivity 6.8
- GSK3A (glycogen synthase kinase 3 alpha): biochemical pActivity 7.0
- STK17A (serine/threonine kinase 17a): biochemical pActivity 5.9

Compound: PD086201
